GO term: box H/ACA snoRNA binding
Species: Mus musculus
Database: Gene Ontology annotations
Description: Binding to a box H/ACA small nucleolar RNA.
Identifier: GO:0034513
Parent terms: is a snoRNA binding
Aspect: molecular function
Evidence codes: IBA biological aspect of ancestor; IEA electronic annotation; ISO sequence orthology

Genes annotated directly (5):
- Nhp2 (NHP2 ribonucleoprotein): enables, IBA; IEA; ISO
- Nolc1 (nucleolar and coiled-body phosphoprotein 1): enables, ISO
- Dkc1 (dyskeratosis congenita 1, dyskerin): enables, IEA; ISO
- Nop10 (NOP10 ribonucleoprotein): enables, IEA; ISO
- Gar1 (GAR1 ribonucleoprotein): enables, IBA; IEA; ISO
